# caudate

Organism: Homo sapiens
Source: Harmonizome dataset GeneRIF Biological Term Annotations
Set type: biological term
Association: gene-biological term associations from literature-supported statements describing functions of genes
Measurement: association by literature curation

Genes (23):
- ANKK1 (ankyrin repeat and kinase domain containing 1)
- APOE (apolipoprotein E)
- ARVCF (ARVCF delta catenin family member)
- ASPNAT (aspartate N-acetyltransferase)
- DRD1 (dopamine receptor D1)
- DRD2 (dopamine receptor D2)
- FUS (FUS DNA/RNA binding protein)
- GNAQ (G protein subunit alpha q)
- HRH4 (histamine receptor H4)
- L1RE1
- MAPT (microtubule associated protein tau)
- NKX2-1 (NK2 homeobox 1)
- NTF3 (neurotrophin 3)
- PPP1R1B (protein phosphatase 1 regulatory inhibitor subunit 1B)
- PPP3CA (protein phosphatase 3 catalytic subunit alpha)
- PSEN1 (presenilin 1)
- RET (ret proto-oncogene)
- SLC6A3 (solute carrier family 6 member 3)
- SLC6A4 (solute carrier family 6 member 4)
- SNCA (synuclein alpha)
- SNCB (synuclein beta)
- TARDBP (TAR DNA binding protein)
- TTR (transthyretin)
